# ATF4 (activating transcription factor 4) (part 1 of 2)

Organism: Homo sapiens
Source: GTRD 20.06
Method: at least one ChIP-seq meta-cluster of the factor in the promoter, -1000 to +100 bp from the transcription start site

Bound genes (5013):
AARS1, AARS1P1, ABCA10, ABCA11P, ABCA13, ABCA15P, ABCA5, ABCB8, ABCB9, ABCC10, ABCC13, ABCC3, ABCF2, ABCG1, ABHD11, ABHD14A, ABHD16A, ABHD3, ABI1, ABI2, ABI3BP, ABLIM2, ABRACL, ABT1, AC000032.1,
AC001226.1, AC002428.1, AC003659.1, AC004023.1, AC004672.2, AC005280.1, AC005323.1, AC005324.5, AC005392.1, AC005522.1, AC005540.1, AC005828.4, AC006213.4, AC007250.1, AC007349.1, AC007570.1, AC007686.3, AC007728.3, AC008067.1, AC008083.2, AC008147.1, AC008280.3, AC008403.3, AC008588.1, AC008655.1,
AC008663.1, AC008761.2, AC008764.7, AC008840.1, AC008937.1, AC009039.1, AC009087.1, AC009093.4, AC009118.2, AC009271.1, AC009309.1, AC009318.3, AC009396.1, AC009446.1, AC009509.2, AC009812.1, AC010181.2, AC010205.1, AC010327.5, AC010336.1, AC010422.4, AC010425.1, AC010632.2, AC011481.1, AC011500.3,
AC011524.2, AC011773.1, AC011939.2, AC012065.1, AC012181.1, AC012181.2, AC012339.1, AC012368.1, AC012506.2, AC012506.3, AC012676.3, AC013652.2, AC013724.1, AC013731.1, AC015563.1, AC015631.1, AC015722.1, AC015802.4, AC015849.2, AC016257.1, AC016717.1, AC016717.2, AC016738.1, AC017015.2, AC018442.2,
AC018926.2, AC020551.1, AC020658.3, AC020910.5, AC020978.5, AC021146.12, AC021192.1, AC022098.4, AC022154.1, AC022336.2, AC022392.1, AC022509.4, AC022596.2, AC022884.1, AC022893.3, AC023034.1, AC023347.1, AC023509.3, AC023762.1, AC024909.1, AC025300.1, AC025437.3, AC025575.1, AC026471.4, AC026726.1,
AC027682.4, AC034213.1, AC036222.1, AC040170.1, AC040904.1, AC044839.2, AC055822.1, AC063965.1, AC064874.1, AC068205.1, AC068205.2, AC068286.1, AC068672.3, AC068675.1, AC068790.4, AC068987.1, AC069287.3, AC073263.2, AC073283.2, AC073333.1, AC073525.1, AC073626.1, AC073842.1, AC074194.1, AC074286.1,
AC078850.2, AC079171.1, AC079305.1, AC079313.2, AC079584.2, AC079949.1, AC079949.2, AC080011.1, AC083880.1, AC084036.1, AC084346.1, AC084871.1, AC087235.2, AC087239.1, AC087241.4, AC087284.1, AC087362.1, AC087388.1, AC087518.1, AC087521.3, AC087623.2, AC089984.1, AC090398.1, AC090679.2, AC090696.1,
AC090912.1, AC091173.1, AC091185.1, AC091212.1, AC091860.2, AC091965.4, AC092067.1, AC092140.1, AC092162.2, AC092468.1, AC092611.2, AC092611.3, AC092675.1, AC092718.5, AC092746.1, AC092944.1, AC092953.2, AC093424.1, AC093484.4, AC093627.3, AC093766.1, AC095057.2, AC096920.1, AC098679.1, AC099554.1,
AC100778.3, AC100788.1, AC103987.2, AC104260.1, AC104825.1, AC105137.2, AC106754.1, AC106872.9, AC108673.3, AC108863.2, AC109597.2, AC110760.1, AC110769.2, AC112236.2, AC113146.1, AC113398.2, AC114271.1, AC114401.1, AC114546.2, AC114956.1, AC114956.3, AC115618.1, AC115619.1, AC116025.2, AC116634.1,
AC120498.9, AC121338.1, AC123912.2, AC125494.1, AC126696.1, AC127002.2, AC127024.4, AC128709.3, AC131934.1, AC133480.1, AC133919.2, AC136628.1, AC137834.2, AC138331.1, AC138393.3, AC138646.1, AC145285.6, AC245052.1, AC245088.2, ACAA2, ACACA, ACAP1, ACD, ACKR1, ACLY,
ACOX3, ACSL3, ACSM3, ACSM4, ACSM6, ACTB, ACTG1P14, ACTG1P15, ACTL6A, ACTL7A, ACTMAP, ACTR1B, ACTR3, ACVR2B, ACYP2, AD000671.3, ADAM22, ADAM5, ADAM9, ADAMTS1, ADAMTS4, ADAMTSL1, ADAR, ADARB1, ADCY3,
ADCY7, ADCY9, ADD3, ADGRB3, ADGRD1, ADGRE5, ADGRF4, ADGRG2, ADGRG3, ADIPOR1, ADIPOR2, ADNP, ADNP2, ADRA1A, ADRB2, AEBP2, AF131215.2, AFAP1, AFF1, AFG2B, AFMID, AGBL2, AGER, AGFG2, AGK,
AGPAT4, AGPS, AGPS-DT, AHCYL1, AHCYL2, AHI1, AHSG, AIDA, AIG1, AIRIM, AJUBA, AK2, AKAP13, AKAP6, AKAP7, AKNA, AKR1C1, AKR1C2, AKR1C4, AKR7A3, AKT1S1, AKT3, AKTIP, AL020994.1, AL020997.2,
AL021393.1, AL022724.2, AL031595.2, AL033504.1, AL033528.2, AL034376.2, AL035658.1, AL049775.3, AL049777.1, AL117336.1, AL118558.3, AL121672.1, AL121772.3, AL121782.1, AL132857.1, AL133163.3, AL133304.1, AL133304.2, AL133371.1, AL133467.2, AL136376.1, AL136531.1, AL136980.1, AL136984.1, AL137060.3,
AL137076.1, AL137802.2, AL138478.1, AL138762.1, AL138831.2, AL138895.1, AL139022.2, AL139350.1, AL139412.1, AL158832.1, AL160290.1, AL161756.1, AL162574.1, AL162591.2, AL163192.1, AL353150.1, AL353622.2, AL354726.1, AL354821.1, AL355075.2, AL355075.4, AL355297.2, AL355297.3, AL355303.1, AL355472.3,
AL355810.1, AL356361.2, AL356414.1, AL356488.2, AL356489.1, AL356489.2, AL356580.1, AL358790.1, AL359237.1, AL359258.2, AL359881.2, AL390835.1, AL390856.1, AL391497.1, AL391645.1, AL392086.1, AL512598.1, AL513165.1, AL513314.1, AL589990.1, AL590483.2, AL590666.1, AL590787.1, AL590822.1, AL591686.1,
AL596188.1, AL606519.1, AL627171.1, AL627230.4, AL627443.1, AL645608.8, AL662889.1, AL691403.2, AL731537.2, AL928921.1, ALAS1, ALB, ALDH1A2, ALDH2, ALDH3A2, ALDOA, ALG1, ALG13, ALG3, ALG8, ALKBH1, ALKBH3-AS1, ALKBH7, ALPK1, ALPK2,
ANAPC1, ANAPC16, ANGEL2, ANGPT1, ANGPTL1, ANGPTL8, ANK2, ANKMY2, ANKRD11, ANKRD13C, ANKRD17, ANKRD22, ANKRD29, ANKRD40, ANKRD42, ANKRD42-DT, ANKRD53, ANKS1B, ANKZF1, ANLN, ANO3, ANP32A, ANP32AP1, ANP32B, ANTXR2,
ANXA2, ANXA3, ANXA7, ANXA9, AOPEP, AP000254.2, AP000432.1, AP000462.1, AP000769.2, AP000777.2, AP000781.1, AP000855.1, AP000879.2, AP000915.2, AP000919.4, AP001033.2, AP001172.1, AP001267.4, AP001469.2, AP001972.2, AP001972.4, AP003498.1, AP005137.2, AP005264.3, AP005329.2,
AP006333.1, AP007216.2, AP1AR, AP1G1, AP1M2, AP1S2, AP2A2, AP2B1, AP2S1, AP3M1, AP3M2, AP5Z1, APBA3, APC, APC2, APELA, APEX1, APH1B, APIP, APLF, APOA2, APOBR, APOLD1, APP, APPBP2,
ARB2A, ARFGEF2, ARG2, ARHGAP12, ARHGAP15, ARHGAP21, ARHGAP24, ARHGAP25, ARHGAP26-AS1, ARHGAP9, ARHGEF10, ARHGEF10L, ARHGEF11, ARHGEF12, ARHGEF26, ARHGEF3, ARHGEF33, ARHGEF6, ARHGEF9, ARID1A, ARID1B, ARID3A, ARID4B, ARID5B, ARIH1,
ARIH2, ARL14EP, ARL14EPL, ARL2BP, ARMC3, ARMC5, ARMCX3, ARMH1, ARNT, ARPC2, ARPC5, ARPP21, ARRB2, ARRDC3, ARSB, ARSK, ASAH1, ASAP1, ASAP3, ASB11, ASB15-AS1, ASB8, ASCC2, ASH1L, ASNS,
ASNSP3, ASXL2, ATAT1, ATF3, ATF6, ATF7IP, ATG13, ATG2B, ATG3, ATG7, ATG9A, ATL1, ATM, ATP11C, ATP13A1, ATP1A1-AS1, ATP1A4, ATP2B1, ATP2B3, ATP2C1, ATP5IF1, ATP5MC1, ATP5MC2, ATP5MC3, ATP5MK,
ATP6V0A1, ATP6V0A2, ATP6V1C1, ATP6V1E2, ATP6V1G2, ATP6V1G2-DDX39B, ATP7B, ATP8A2, ATP8B1-AS1, ATP8B2, ATP8B4, ATP9B, ATPSCKMT, ATRX, ATXN1L, ATXN2, ATXN2L, ATXN7, AVL9, AXDND1, AXL, AZGP1, AZI2, B3GALT2, B4GALNT2P1,
BAALC, BABAM2-AS2, BACE2, BAG1, BAG2, BAG3, BAHD1, BAIAP2, BARHL1, BAZ1A, BAZ2B, BBIP1, BBS2, BBX, BCAP31, BCAS2, BCAS3, BCAT1, BCAT2, BCKDHA, BCL10, BCL2L10, BCL6, BCL7C, BDH1,
BDKRB2, BDNF-AS, BDP1, BEGAIN, BEND6, BEST1, BEX2, BEX4, BHLHE41, BICRAL, BIN1, BIN3, BIRC6, BISPR, BLCAP, BLOC1S3, BLTP1, BLVRA, BLZF1, BMERB1, BMS1P4, BNIP2, BOD1, BOLL, BORCS7,
BORCS8, BPHL, BPIFA2, BPNT1, BPTF, BRAF, BRCA1, BRCA2, BRD10, BRD2, BRD4, BRD7, BRME1, BROX, BRSK1, BRWD3, BST1, BST2, BTAF1, BTBD19, BTF3L4, BTG1, BTG3-AS1, BTK, BTN2A2,
BUB1B, BUD23, BUD31, BX470209.2, BZW2, C10orf88, C10orf88B, C11orf52, C11orf58, C11orf65, C11orf71, C12orf57, C12orf60, C18orf32, C19orf47, C19orf48P, C19orf73, C1GALT1C1, C1orf74, C1QTNF3-AMACR, C1RL, C1RL-AS1, C22orf31, C22orf39, C2CD2L,
C2CD3, C2CD5, C2orf76, C2orf92, C3, C3orf62, C3orf86P, C4orf33, C4orf36, C4orf46, C5, C5AR1, C6, C6orf62, C8orf34, C9orf163, CA1, CA5BP1, CAAP1, CAB39, CACNA1B, CACNA1B-AS2, CACNA1C-IT2, CACNB4, CADM1,
CALCA, CALCB, CALCOCO2, CALCRL, CALD1, CALM2, CALR, CAMK2B, CAMK2D, CAMK2G, CAMKMT, CAMSAP3, CAMTA2, CAND1, CANX, CAP1, CAP2, CAPG, CAPN11, CAPS2, CAPZA1, CARS1, CARS1P2, CASC16, CASD1,
CASK, CASP10, CASP4, CASP7, CASP9, CASS4, CASTOR3P, CATIP-AS2, CATSPERB, CATSPERG, CBFA2T2, CBX4, CC2D2B, CCDC137P1, CCDC142, CCDC163, CCDC171, CCDC178, CCDC18, CCDC24, CCDC28A, CCDC28A-AS1, CCDC40, CCDC47, CCDC50,
CCDC66, CCDC77, CCDC88A, CCDC9, CCDC90B, CCDC93, CCDC97, CCHCR1, CCL18, CCL7, CCN6, CCNB1IP1, CCND2, CCND2-AS1, CCND3, CCNG1, CCNH, CCNI, CCNL2, CCNT1, CCNY, CCPG1, CCSER2, CCT2, CCT3P1,
CCT4, CCT5, CCT6B, CCT6P1, CD101, CD101-AS1, CD163, CD164, CD2, CD226, CD2BP2, CD33, CD36, CD40LG, CD53, CD55, CD69, CD96, CDADC1, CDC14B, CDC25C, CDC27, CDC42BPA, CDC5L, CDC6,
CDCA7L, CDCA8, CDH11, CDH18, CDH19, CDIP1, CDK13, CDK19, CDK2AP2, CDK4, CDK5RAP2, CDK8, CDKAL1, CDKL3, CDKL4, CDKL5, CDKN1B, CDKN1C, CDKN2B, CDNF, CDT1, CEACAM18, CEBPB-AS1, CEBPG, CECR2,
CELF1, CEMP1, CENPK, CENPW, CEP112, CEP120, CEP128, CEP164, CEP192, CEP192P1, CEP250, CEP295NL, CEP55, CEP63, CEP70, CEP85L, CES5A, CFAP107, CFAP119, CFAP418, CFAP61, CFAP68, CFL2, CGN, CGNL1,
CHAC1, CHAC2, CHAF1A, CHAMP1, CHCHD3, CHCHD5, CHD1, CHD9, CHI3L2, CHIC1, CHILL1, CHLSN, CHMP2A, CHMP3, CHMP4C, CHN1, CHN2, CHPT1, CHST10, CHST15, CHTOP, CIAO1, CIAO3, CIAPIN1, CIB3,
CIC, CIMIP5, CIRBP, CISD1, CKMT2-AS1, CLASP1, CLASP2, CLCN3, CLCN4, CLCN5, CLDN10, CLDN7, CLEC2D, CLEC3A, CLEC4C, CLEC4G, CLEC4GP1, CLEC6A, CLGN, CLIP1, CLIP2, CLK4, CLN3, CLN6, CLN8,
CLNS1A, CLOCK, CLPB, CLPTM1, CLPX, CLSTN3, CLTB, CLTC, CLUL1, CMC1, CMKLR2, CMTR1, CNBD1, CNDP1, CNDP2, CNGA3, CNN2, CNN3, CNOT1, CNOT10, CNOT12, CNOT2, CNPPD1, CNTN5, CNTNAP5,
CNTRL, COA4, COA6, COA6-AS1, COASY, COCH, COG1, COG5, COL19A1, COL1A1, COL21A1, COL4A2, COL6A3, COL6A4P1, COL9A1, COLGALT2, COMMD2, COMMD5, COMMD5P1, COMMD6, COPE, COPS4, COPS5, COPS7B, COPS8,
COPZ1, COQ4, COQ5, COQ7, COQ7-DT, COQ8B, CORO1A, CORO7, COSMOC, COTL1, COX16, COX18, COX19, COX6A1, COX6CP5, COX7A2, COX8A, CPAP, CPB1, CPE, CPEB1, CPEB2-DT, CPED1, CPLANE1, CPM,
CPNE4, CPNE9, CPSF2, CPSF6, CPT1A, CPT1C, CPVL-AS1, CRACR2A, CRAMP1, CRAT, CRCP, CREB1, CREB3L3, CREB5, CREBZF, CREM, CRHBP, CRIPTO, CRKL, CRLS1, CRPPA-AS1, CRY1, CRYBG2, CRYGS, CRYZL1,
CS, CSF1, CSF3R, CSK, CSMD1, CSNK1G1, CSNK1G3, CSPP1, CSRNP2, CSTA, CSTF2, CSTF3, CTDSP2, CTHRC1, CTIF, CTLA4, CTNNA1, CTNNA3, CTNNAL1, CTPS2, CTSB, CTSD, CTTN, CUEDC1, CUL2,
CUL3, CUL4B, CUL9, CUX1, CWC27, CWH43, CXCL12, CXCL16, CXCL2, CXCL8, CYBRD1, CYCS, CYCSP55, CYCSP56, CYFIP1, CYLD, CYMP-AS1, CYP1B1-AS1, CYP2C8, CYP39A1, CYP4F12, CYRIB, CYTH1, CZIB, CZIB-DT,
DAAM1, DAAM2-AS1, DACT1, DACT2, DAGLB, DALRD3, DAO, DAPK2, DAPK3, DARS1, DAXX, DAZAP1, DBI, DBN1, DCAF10, DCAF17, DCAKD, DCBLD2, DCDC2, DCPS, DCSTAMP, DCTN6-DT, DCUN1D2, DCUN1D3, DCUN1D4,
DCUN1D5, DDA1, DDB2, DDHD1, DDHD2, DDIAS, DDIT3, DDIT4, DDIT4L-AS1, DDR2, DDX18, DDX18P1, DDX19B, DDX21, DDX41, DDX42, DDX47, DDX52, DDX60, DEFB124, DENND10, DENND1A, DENND1B, DENND2A, DENND2B,
DENND2D, DENND3, DENND4A, DEPDC1-AS1, DEPDC4, DEPDC5, DERL1, DFFB, DGAT2, DGCR6L, DGKA, DGKD, DGKE, DGKG, DGKZ, DHRS9, DHX29, DHX33, DHX40, DHX9, DIAPH1, DIAPH3, DICER1, DICER1-AS1, DIMT1P1,
DIPK2A, DIS3, DIS3L2, DIXDC1, DKK3, DLEU2, DLG3-AS1, DLG4, DLGAP1, DLGAP1-AS6, DLGAP4, DLX1, DMD, DMKN, DMTF1, DMWD, DMXL2, DNAAF1, DNAH14, DNAH5-AS1, DNAI4, DNAJA3, DNAJB1, DNAJB11, DNAJB12,
DNAJB2, DNAJB4, DNAJB6, DNAJB9, DNAJC10, DNAJC11, DNAJC12, DNAJC17, DNAJC19, DNAJC19P2, DNAJC27, DNAJC28, DNAJC3, DNAJC30, DNAJC6, DNAJC8, DNASE1L3, DNASE2, DNHD1, DOC2B, DOCK11, DOCK6, DOCK7, DOCK8, DOCK8-AS1,
DOP1A, DPAGT1, DPH3, DPH5, DPH5-DT, DPH7, DPM1, DPM2, DPP10, DPY19L1, DPYD, DPYD-AS1, DPYS, DPYSL5, DRC1, DRC8, DRC9, DSE, DSG3, DST, DTD2, DTNBP1, DTX2, DTX4, DUS4L,
DUSP16, DUSP21, DUSP23, DUSP6, DXO, DYM, DYNC1H1, DYNC1I1, DYNC2H1, DYNC2LI1, DYNLT3, DYNLT4, DYRK1A, DYRK1B, E2F2, EAF2, EAPP, EBF1, ECE2, ECHDC1, ECI1, ECM1P1, ECM2, ECSIT, EDEM1,
EEF1A1P35, EEF1A1P4, EEF1AKMT1, EEF1AKMT2, EEF1AKMT3, EFCAB13, EFCAB14, EFCAB7, EFCAB8, EFEMP2, EFHC1, EFHD1, EFR3A, EGFL7, EGFLAM-AS4, EGLN3, EHBP1, EHHADH-AS1, EHMT1, EID1, EIF1, EIF2AK3, EIF2B1, EIF2B4, EIF2D,
EIF2S2, EIF2S3, EIF3H, EIF3I, EIF3KP3, EIF4A2, EIF4B, EIF4BP2, EIF4E1B, EIF4G2, EIF4G3, EIF4H, ELAVL1, ELF1, ELMOD1, ELMOD3, ELOA-AS1, ELOC, ELP3, EMC1, EMC1-AS1, EMC3, EMC8, EME1, EMG1,
EMG1-1, EML1, EML2, EML3, EMSY, EMSY-DT, ENAM, ENG, ENO1, ENO1-AS1, ENO3, ENPEP, ENPP2, ENPP6, ENSA, ENSG00000004866, ENSG00000105793, ENSG00000106540, ENSG00000115239, ENSG00000116957, ENSG00000120709, ENSG00000124224, ENSG00000125514, ENSG00000128692, ENSG00000139323,
ENSG00000145391, ENSG00000145979, ENSG00000148362, ENSG00000149557, ENSG00000158169, ENSG00000159216, ENSG00000163156, ENSG00000170919, ENSG00000176124, ENSG00000177337, ENSG00000177738, ENSG00000180867, ENSG00000181135, ENSG00000181222, ENSG00000182621, ENSG00000184220, ENSG00000186184, ENSG00000186854, ENSG00000187172, ENSG00000188223, ENSG00000196085, ENSG00000196205, ENSG00000196295, ENSG00000196656, ENSG00000196951,
ENSG00000197099, ENSG00000198277, ENSG00000198948, ENSG00000201010, ENSG00000203497, ENSG00000203546, ENSG00000203709, ENSG00000204685, ENSG00000206144, ENSG00000206854, ENSG00000212163, ENSG00000212397, ENSG00000213204, ENSG00000213713, ENSG00000213778, ENSG00000213785, ENSG00000214106, ENSG00000214141, ENSG00000214190, ENSG00000214559, ENSG00000214727, ENSG00000214900, ENSG00000215286, ENSG00000215515, ENSG00000215546,
ENSG00000215811, ENSG00000216324, ENSG00000216621, ENSG00000217643, ENSG00000217746, ENSG00000217801, ENSG00000217825, ENSG00000217862, ENSG00000218125, ENSG00000218180, ENSG00000218732, ENSG00000218976, ENSG00000219806, ENSG00000220139, ENSG00000220506, ENSG00000220614, ENSG00000220804, ENSG00000221514, ENSG00000223433, ENSG00000223503, ENSG00000223546, ENSG00000223653, ENSG00000223797, ENSG00000223804, ENSG00000224078,
ENSG00000224162, ENSG00000224208, ENSG00000224358, ENSG00000224467, ENSG00000224888, ENSG00000225205, ENSG00000225384, ENSG00000225473, ENSG00000225511, ENSG00000225574, ENSG00000225670, ENSG00000225746, ENSG00000225760, ENSG00000226209, ENSG00000226472, ENSG00000226580, ENSG00000226755, ENSG00000226781, ENSG00000226856, ENSG00000226989, ENSG00000227028, ENSG00000227118, ENSG00000227370, ENSG00000227514, ENSG00000227706,
ENSG00000227785, ENSG00000227813, ENSG00000227832, ENSG00000227925, ENSG00000227959, ENSG00000228076, ENSG00000228234, ENSG00000228330, ENSG00000228393, ENSG00000228420, ENSG00000228547, ENSG00000228589, ENSG00000228663, ENSG00000228782, ENSG00000228791, ENSG00000228837, ENSG00000228917, ENSG00000228928, ENSG00000229016, ENSG00000229036, ENSG00000229119, ENSG00000229140, ENSG00000229388, ENSG00000229436, ENSG00000229468,
ENSG00000229612, ENSG00000229692, ENSG00000229704, ENSG00000229723, ENSG00000229766, ENSG00000229840, ENSG00000230021, ENSG00000230068, ENSG00000230124, ENSG00000230140, ENSG00000230187, ENSG00000230258, ENSG00000230295, ENSG00000230478, ENSG00000230832, ENSG00000231034, ENSG00000231154, ENSG00000231294, ENSG00000231371, ENSG00000231409, ENSG00000231523, ENSG00000231567, ENSG00000231655, ENSG00000231726, ENSG00000231770,
ENSG00000231933, ENSG00000232022, ENSG00000232063, ENSG00000232104, ENSG00000232240, ENSG00000232879, ENSG00000232897, ENSG00000232909, ENSG00000233025, ENSG00000233292, ENSG00000233396, ENSG00000233648, ENSG00000233673, ENSG00000233712, ENSG00000233766, ENSG00000233933, ENSG00000233995, ENSG00000234041, ENSG00000234043, ENSG00000234062, ENSG00000234262, ENSG00000234340, ENSG00000234350, ENSG00000234445, ENSG00000234811,
ENSG00000234821, ENSG00000234928, ENSG00000235013, ENSG00000235020, ENSG00000235040, ENSG00000235043, ENSG00000235115, ENSG00000235243, ENSG00000235347, ENSG00000235494, ENSG00000235513, ENSG00000235555, ENSG00000235587, ENSG00000235785, ENSG00000235790, ENSG00000236107, ENSG00000236115, ENSG00000236269, ENSG00000236292, ENSG00000236341, ENSG00000236442, ENSG00000236456, ENSG00000236504, ENSG00000236828, ENSG00000236850,
ENSG00000236857, ENSG00000236944, ENSG00000237021, ENSG00000237126, ENSG00000237525, ENSG00000237631, ENSG00000237637, ENSG00000237643, ENSG00000237666, ENSG00000239280, ENSG00000239435, ENSG00000239523, ENSG00000239614, ENSG00000239944, ENSG00000239978, ENSG00000240050, ENSG00000240058, ENSG00000240524, ENSG00000241146, ENSG00000241621, ENSG00000241721, ENSG00000241738, ENSG00000241932, ENSG00000242154, ENSG00000242162,
ENSG00000242178, ENSG00000242573, ENSG00000242735, ENSG00000243058, ENSG00000243193, ENSG00000243280, ENSG00000243349, ENSG00000243498, ENSG00000243538, ENSG00000243674, ENSG00000244158, ENSG00000244167, ENSG00000244301, ENSG00000244479, ENSG00000244879, ENSG00000245281, ENSG00000245322, ENSG00000245526, ENSG00000245552, ENSG00000245694, ENSG00000245904, ENSG00000245958, ENSG00000246263, ENSG00000248245, ENSG00000248340,
ENSG00000248456, ENSG00000248552, ENSG00000248578, ENSG00000248635, ENSG00000248740, ENSG00000248909, ENSG00000249047, ENSG00000249183, ENSG00000249210, ENSG00000249264, ENSG00000249266, ENSG00000249302, ENSG00000249338, ENSG00000249352, ENSG00000249490, ENSG00000249557, ENSG00000249572, ENSG00000249623, ENSG00000249755, ENSG00000249799, ENSG00000249916, ENSG00000249985, ENSG00000250061, ENSG00000250202, ENSG00000250330,
ENSG00000250349, ENSG00000250362, ENSG00000250677, ENSG00000250801, ENSG00000250815, ENSG00000250900, ENSG00000250910, ENSG00000251001, ENSG00000251011, ENSG00000251171, ENSG00000251250, ENSG00000251298, ENSG00000251489, ENSG00000251523, ENSG00000251537, ENSG00000252139, ENSG00000252787, ENSG00000253047, ENSG00000253173, ENSG00000253232, ENSG00000253390, ENSG00000253391, ENSG00000253618, ENSG00000253670, ENSG00000253819,
ENSG00000253843, ENSG00000253845, ENSG00000253887, ENSG00000253981, ENSG00000254067, ENSG00000254086, ENSG00000254091, ENSG00000254262, ENSG00000254275, ENSG00000254286, ENSG00000254442, ENSG00000254536, ENSG00000254638, ENSG00000254699, ENSG00000254732, ENSG00000254842, ENSG00000254979, ENSG00000255039, ENSG00000255050, ENSG00000255051, ENSG00000255139, ENSG00000255200, ENSG00000255234, ENSG00000255292, ENSG00000255331,
ENSG00000255522, ENSG00000255539, ENSG00000255551, ENSG00000255606, ENSG00000255639, ENSG00000255790, ENSG00000255835, ENSG00000255864, ENSG00000255921, ENSG00000256028, ENSG00000256083, ENSG00000256100, ENSG00000256206, ENSG00000256353, ENSG00000256420, ENSG00000256664, ENSG00000256799, ENSG00000256950, ENSG00000257097, ENSG00000257193, ENSG00000257195, ENSG00000257221, ENSG00000257303, ENSG00000257345, ENSG00000257379,
ENSG00000257489, ENSG00000257531, ENSG00000257803, ENSG00000257808, ENSG00000258012, ENSG00000258017, ENSG00000258125, ENSG00000258175, ENSG00000258256, ENSG00000258316, ENSG00000258325, ENSG00000258384, ENSG00000258487, ENSG00000258529, ENSG00000258620, ENSG00000258691, ENSG00000258752, ENSG00000258864, ENSG00000258959, ENSG00000259060, ENSG00000259108, ENSG00000259238, ENSG00000259285, ENSG00000259288, ENSG00000259319,
ENSG00000259342, ENSG00000259349, ENSG00000259380, ENSG00000259557, ENSG00000259581, ENSG00000259637, ENSG00000259692, ENSG00000259786, ENSG00000259821, ENSG00000260000, ENSG00000260051, ENSG00000260082, ENSG00000260156, ENSG00000260157, ENSG00000260219, ENSG00000260235, ENSG00000260328, ENSG00000260450, ENSG00000260498, ENSG00000260526, ENSG00000260657, ENSG00000260668, ENSG00000260669, ENSG00000260735, ENSG00000260764,
ENSG00000260778, ENSG00000260803, ENSG00000260806, ENSG00000260909, ENSG00000261190, ENSG00000261220, ENSG00000261416, ENSG00000261423, ENSG00000261471, ENSG00000261496, ENSG00000261553, ENSG00000261672, ENSG00000261711, ENSG00000261761, ENSG00000261915, ENSG00000262001, ENSG00000262099, ENSG00000262495, ENSG00000262772, ENSG00000263293, ENSG00000263829, ENSG00000263963, ENSG00000264058, ENSG00000264388, ENSG00000264538,
ENSG00000265453, ENSG00000266865, ENSG00000267002, ENSG00000267022, ENSG00000267120, ENSG00000267144, ENSG00000267174, ENSG00000267185, ENSG00000267265, ENSG00000267314, ENSG00000267340, ENSG00000267518, ENSG00000267598, ENSG00000267634, ENSG00000267653, ENSG00000267708, ENSG00000267740, ENSG00000267765, ENSG00000268133, ENSG00000268742, ENSG00000268858, ENSG00000269130, ENSG00000269419, ENSG00000269514, ENSG00000269519,
ENSG00000270189, ENSG00000270299, ENSG00000270316, ENSG00000270433, ENSG00000270705, ENSG00000270718, ENSG00000270745, ENSG00000270767, ENSG00000270812, ENSG00000270960, ENSG00000271264, ENSG00000271278, ENSG00000271299, ENSG00000271350, ENSG00000271536, ENSG00000271714, ENSG00000271853, ENSG00000272006, ENSG00000272455, ENSG00000272459, ENSG00000272476, ENSG00000272579, ENSG00000272693, ENSG00000272779, ENSG00000272888,
ENSG00000273129, ENSG00000273252, ENSG00000273269, ENSG00000273345, ENSG00000273360, ENSG00000273536, ENSG00000273571, ENSG00000273596, ENSG00000273674, ENSG00000273812, ENSG00000273844, ENSG00000274430, ENSG00000274823, ENSG00000274944, ENSG00000275084, ENSG00000275294, ENSG00000275307, ENSG00000275674, ENSG00000275785, ENSG00000275800, ENSG00000276074, ENSG00000276089, ENSG00000276520, ENSG00000276690, ENSG00000276755,
ENSG00000276784, ENSG00000276945, ENSG00000276965, ENSG00000277408, ENSG00000277426, ENSG00000277527, ENSG00000277544, ENSG00000277599, ENSG00000277757, ENSG00000278050, ENSG00000278144, ENSG00000278206, ENSG00000278419, ENSG00000278678, ENSG00000278683, ENSG00000278868, ENSG00000278952, ENSG00000278953, ENSG00000278999, ENSG00000279086, ENSG00000279166, ENSG00000279235, ENSG00000279320, ENSG00000279330, ENSG00000279407,
ENSG00000279412, ENSG00000279427, ENSG00000279448, ENSG00000279491, ENSG00000279498, ENSG00000279503, ENSG00000279683, ENSG00000279695, ENSG00000279799, ENSG00000279841, ENSG00000279859, ENSG00000279865, ENSG00000279940, ENSG00000279964, ENSG00000280010, ENSG00000280017, ENSG00000280059, ENSG00000280062, ENSG00000280186, ENSG00000280187, ENSG00000280193, ENSG00000280211, ENSG00000280351, ENSG00000280363, ENSG00000280440,
ENSG00000280852, ENSG00000280904, ENSG00000281162, ENSG00000282501, ENSG00000282682, ENSG00000282995, ENSG00000283189, ENSG00000283202, ENSG00000283354, ENSG00000283390, ENSG00000283554, ENSG00000283635, ENSG00000283675, ENTPD1-AS1, ENTPD4, ENY2, EOLA1, EOLA1-DT, EOLA2, EOLA2-DT, EPAS1, EPB41, EPB41L3, EPC1, EPC2,
EPHA4, EPHB4, EPM2A, EPM2AIP1, EPPIN, EPS15, EPS8L2, EPSTI1, ERAP1, ERBB2, ERC1, ERC2, ERCC1, ERCC4, ERCC6, ERCC8, ERGIC2, ERH, ERI1, ERI2, ERICH3, ERMARD, ERMN, ERO1B, ERP44,
ERVE-5, ERVFRD-1, ERVK3-1, ESPL1, ESRG, ESRP1, ESRRG, ESYT1, ESYT2, ETF1, ETFDH, ETFRF1, ETS2, ETV7, EVC2, EVL, EXOC4, EXOC5, EXOC6B, EXOSC7, EXOSC8, EXPH5, EXTL1, EXTL3, EYA1,
EYA4, F11R, F7, FAAH2, FABP2, FADS3, FAIM2, FAM107A, FAM117A, FAM138E, FAM13A, FAM13B, FAM13C, FAM149A, FAM157A, FAM167A, FAM170B-AS1, FAM184A, FAM185A, FAM193B, FAM20C, FAM219B, FAM228A, FAM229B, FAM234A,
FAM24B, FAM43A, FAM47E, FAM76B, FANCB, FANCI, FANCL, FANK1, FAR2, FARP2, FASTKD3, FAUP4, FAXDC2, FBL, FBLIM1, FBLL1, FBLN5, FBN3, FBXL13, FBXL20, FBXL3, FBXL5, FBXO11, FBXO21, FBXO22,
FBXO25, FBXO27, FBXO38, FBXO39, FBXO46, FBXO48, FBXW11, FBXW7-AS1, FCAMR, FCHSD2, FCRLA, FCSK, FDPSP8, FDXACB1, FDXR, FEM1B, FENDRR, FER, FERMT2, FEZ2, FFAR2, FFAR3, FGF13, FGF14, FGF21,
FGFR1OP2, FGG, FGL1, FHAD1, FHIP2B, FIBIN, FIG4, FIGNL1, FILIP1, FILIP1L, FILNC1, FIP1L1, FIS1, FKBP10, FKBP15, FKBP1B, FKBP8, FKBP9, FLACC1, FLAD1, FLG-AS1, FLJ13224, FLJ33534, FLNA, FLRT3,
FLT1, FLVCR2, FMN2, FMO2, FN1, FNBP1, FNBP4, FNDC4, FNTA, FNTB, FOCAD, FOLH1B, FOSB, FOXD1, FOXK2, FOXL2, FOXL2NB, FOXN2, FOXP1, FOXP2, FPR2, FRAS1, FREM1, FRMD4B, FRMD5,
FRMD6, FRMPD2, FRRS1, FRY, FRYL, FSBP, FSD1, FSD2, FST, FSTL4, FSTL5, FTH1, FUBP1, FUT1, FUT3, FUT5, FXN, FXYD4, FXYD6, FZD9, G2E3, G2E3-AS1, G2E3P1, G3BP1, G3BP2,
GAB1, GABBR2, GABPB2, GALK2, GALNT11, GALNT7, GAP43, GAPVD1, GARIN1B, GARIN2, GARNL3, GARS1, GATA3, GATA4, GATB, GBA1, GBE1, GBP1P1, GCC2, GCFC2, GCHFR, GCK, GCKR, GCNT2, GCNT3,
GDAP2, GDF11, GDF15, GEMIN6, GET1, GFI1B, GFOD1, GGA1, GGA2, GGH, GGPS1, GHET1, GHITM, GHR, GIGYF2, GIMAP8, GIPR, GJA9, GLB1, GLG1, GLIS3, GLRA1, GLRX3, GLRX5P3, GLT8D2,
GLYAT, GMNN, GNAI2, GNAO1, GNAS, GNB4, GNL1, GNL2, GNL3, GNPTAB, GOLGA2, GOLGA3, GON4L, GORAB, GORASP2, GOT1, GOT1-DT, GP6, GPAM, GPAT3, GPCPD1, GPD1L, GPHN, GPHRA, GPHRB
